GO term: histone H4 methyltransferase activity
Species: Canis lupus familiaris
Database: Gene Ontology annotations
Description: Catalysis of the reaction: Catalysis of the reaction: S-adenosyl-L-methionine + a histone H4 = S-adenosyl-L-homocysteine + a methylated histone H4. Histone methylation generally occurs on either an arginine or a lysine residue.
Identifier: GO:0140939
Synonyms: histone H4 methylase activity; histone H4 methylation
Parent terms: is a histone methyltransferase activity
Child terms with annotated genes: histone H4K20 methyltransferase activity (6); histone H4R3 methyltransferase activity (4)
Aspect: molecular function
Evidence codes: IEA electronic annotation

Genes annotated directly (3):
- SMYD3 (SET and MYND domain containing 3): enables, IEA
- PRMT8 (protein arginine methyltransferase 8): enables, IEA
- PRMT7 (protein arginine methyltransferase 7): enables, IEA

Further genes annotated to more specific terms (9):
- SETD4 (SET domain containing 4)
- PRDM6 (PR/SET domain 6)
- KMT5B (lysine methyltransferase 5B)
- SMYD5 (SMYD family member 5)
- PRMT6 (protein arginine methyltransferase 6)
- PRMT1 (protein arginine methyltransferase 1)
- TP53BP1 (tumor protein p53 binding protein 1)
- PRMT5 (protein arginine methyltransferase 5)
- KMT5C (lysine methyltransferase 5C)
